# cellular response to misfolded protein (GO:0071218)

Organism: Caenorhabditis elegans
Source: WormEnrichr library GO Biological Process 2018
Set type: genes annotated to a Gene Ontology biological process

Genes (11):
aip-1, cdc-48.1, cdc-48.2, npl-4.2, ooc-5, rnf-5, tor-2, ufd-1, uggt-1, uggt-2, vms-1
